Organism: Homo sapiens
Source: Gene Ontology annotations
Aspect: biological process
Evidence codes: IBA biological aspect of ancestor; IEA electronic annotation; ISS sequence or structural similarity

Genes annotated directly (5):
- FMN2 (formin 2): involved in, ISS; IEA
- ORC4 (origin recognition complex subunit 4): involved in, IEA
- SPIRE1 (spire type actin nucleation factor 1): involved in, ISS; IBA
- SPIRE2 (spire type actin nucleation factor 2): involved in, ISS; IBA; IEA
- WASHC5 (WASH complex subunit 5): involved in, IEA

GO term: polar body extrusion after meiotic divisions
The cell cycle process in which two small cells are generated, as byproducts destined to degenerate, as a result of the first and second meiotic divisions of a primary oocyte during its development to a mature ovum. One polar body is formed in the first division of meiosis and the other in the second division; at each division, the cytoplasm divides unequally, so that the polar body is of much smaller size than the developing oocyte. At the second division in which a polar body is formed, the polar body and the developing oocyte each contain a haploid set of chromosomes.
Identifier: GO:0040038
Parent terms: is a meiotic cytokinesis; part of female meiotic nuclear division
